# Ecretory mecs, Milk

Organism: Homo sapiens
Source: singleCellBase
Tissue: Milk

Markers, PMID 33216249 (2):
CSN2, LALBA

Papers: Single Cell RNA Sequencing of Human Milk-Derived Cells Reveals Sub-Populations of Mammary Epithelial Cells with Molecular Signatures of Progenitor and Mature States:a Novel, Non-invasive Framework for Investigating Human Lactation Physiology
